axonemal microtubule (GO:0005879)
Homo sapiens, miEAA, GO Annotations indirect mature

microRNAs (127):
hsa-miR-103a-3p, hsa-miR-124-3p, hsa-miR-1245b-3p, hsa-miR-1246, hsa-miR-1250-3p, hsa-miR-1255b-2-3p, hsa-miR-125a-5p, hsa-miR-1277-5p, hsa-miR-1281, hsa-miR-129-5p, hsa-miR-1304-3p, hsa-miR-1343-3p, hsa-miR-16-5p, hsa-miR-17-5p, hsa-miR-181b-2-3p, hsa-miR-181b-3p, hsa-miR-186-5p, hsa-miR-190a-3p, hsa-miR-192-5p, hsa-miR-200c-5p, hsa-miR-20a-5p, hsa-miR-215-5p, hsa-miR-218-5p, hsa-miR-23a-5p, hsa-miR-23b-5p,
hsa-miR-26b-5p, hsa-miR-27a-3p, hsa-miR-27b-3p, hsa-miR-3065-3p, hsa-miR-3134, hsa-miR-3144-3p, hsa-miR-3155a, hsa-miR-3155b, hsa-miR-3163, hsa-miR-3177-5p, hsa-miR-3183, hsa-miR-32-5p, hsa-miR-329-3p, hsa-miR-329-5p, hsa-miR-335-3p, hsa-miR-335-5p, hsa-miR-362-3p, hsa-miR-3667-3p, hsa-miR-3668, hsa-miR-3680-3p, hsa-miR-3689d, hsa-miR-375-3p, hsa-miR-383-5p, hsa-miR-3922-5p, hsa-miR-3934-3p,
hsa-miR-3941, hsa-miR-4307, hsa-miR-4320, hsa-miR-4420, hsa-miR-4443, hsa-miR-4455, hsa-miR-4485-5p, hsa-miR-450b-5p, hsa-miR-4680-5p, hsa-miR-4691-5p, hsa-miR-4699-5p, hsa-miR-4723-3p, hsa-miR-4732-5p, hsa-miR-4753-3p, hsa-miR-4753-5p, hsa-miR-4755-3p, hsa-miR-4768-5p, hsa-miR-4803, hsa-miR-484, hsa-miR-493-5p, hsa-miR-498-5p, hsa-miR-5011-5p, hsa-miR-507, hsa-miR-513a-5p, hsa-miR-513c-5p,
hsa-miR-514b-5p, hsa-miR-519d-5p, hsa-miR-520d-5p, hsa-miR-520f-5p, hsa-miR-524-5p, hsa-miR-539-5p, hsa-miR-550a-3p, hsa-miR-552-3p, hsa-miR-557, hsa-miR-5580-3p, hsa-miR-5696, hsa-miR-574-5p, hsa-miR-579-3p, hsa-miR-603, hsa-miR-618, hsa-miR-6504-3p, hsa-miR-6515-5p, hsa-miR-660-3p, hsa-miR-664b-3p, hsa-miR-6715a-3p, hsa-miR-6734-3p, hsa-miR-6742-3p, hsa-miR-6758-5p, hsa-miR-6767-3p, hsa-miR-6769b-3p,
hsa-miR-6780a-3p, hsa-miR-6783-3p, hsa-miR-6791-3p, hsa-miR-6792-3p, hsa-miR-6800-3p, hsa-miR-6809-3p, hsa-miR-6829-3p, hsa-miR-6832-5p, hsa-miR-6833-3p, hsa-miR-6843-3p, hsa-miR-6848-3p, hsa-miR-6851-5p, hsa-miR-6852-5p, hsa-miR-6856-3p, hsa-miR-6856-5p, hsa-miR-6867-5p, hsa-miR-6868-3p, hsa-miR-6881-3p, hsa-miR-7110-3p, hsa-miR-7111-3p, hsa-miR-766-3p, hsa-miR-7852-3p, hsa-miR-8485, hsa-miR-875-5p, hsa-miR-92a-3p,
hsa-miR-92b-3p, hsa-miR-939-3p
